Organism: Homo sapiens
Source: Harmonizome dataset DISEASES Text-mining Gene-Disease Association Evidence Scores
Set type: disease
Association: gene-disease associations from automated text-mining of biomedical literature
Measurement: association by text-mining

Genes (25):
WT1 PAX6 PRRG4 FSHB MPPED2 LIN7C KDM2B LGR4 BDNF LATS1 KCNA4 CD151 CRLF1 CAT RAG1 KLF10 SLC1A2 MECOM DBH HBG2 PTER NPHS1 CTNNB1 MECP2 SRY

Gene list: wagr syndrome
A chromosomal disease that is a nephroblastoma that results_in a rare genetic syndrome in which affected children are predisposed to develop Wilms tumor, Aniridia (absence of the colored part of the eye, the iris), genitourinary anomalies, and mental retardation. The condition results from a deletion on chromosome 11 resulting in the loss of several genes. As such, it is one of the best studied examples of a condition caused by loss of neighbouring (contiguous) genes. (Human Disease Ontology, DOID_14515)
